Phenotype: Large joint dislocations
Species: Homo sapiens
Database: Human Phenotype Ontology gene annotations
Identifier: HP:0005008
Parent terms: is a Joint dislocation

Genes with this phenotype in their diseases (3):
- B3GALT6 (beta-1,3-galactosyltransferase 6): B3GALT6-related spondylodysplastic Ehlers-Danlos syndrome (ORPHA:536467, very frequent)
- FLNB (filamin B): Larsen syndrome (ORPHA:503, very frequent)
- KIF22 (kinesin family member 22): spondyloepimetaphyseal dysplasia with multiple dislocations (OMIM:603546)
